# AUCGGAC

Organism: Homo sapiens
Source: miEAA, miRBase Seed family mature

microRNAs (1):
- hsa-miR-5188
